response to hydrostatic pressure
Homo sapiens, miEAA, miRPathDB GO Biological process mature

microRNAs (2):
hsa-miR-21-5p hsa-miR-486-3p
